EEF1A1
Homo sapiens, Enrichr library BioPlex 2017

Set type: proteins that physically interact with the named protein or belong to its complex
Resource: http://bioplex.hms.harvard.edu/

Genes (15):
- CARS1 (cysteinyl-tRNA synthetase 1)
- CCL22 (C-C motif chemokine ligand 22)
- EEF1A2 (eukaryotic translation elongation factor 1 alpha 2)
- EEF1AKMT1 (EEF1A lysine methyltransferase 1)
- EEF1B2 (eukaryotic translation elongation factor 1 beta 2)
- EEF1D (eukaryotic translation elongation factor 1 delta)
- EEF1G (eukaryotic translation elongation factor 1 gamma)
- FHL2 (four and a half LIM domains 2)
- MAGEA1 (MAGE family member A1)
- PBDC1 (polysaccharide biosynthesis domain containing 1)
- PPP2CA (protein phosphatase 2 catalytic subunit alpha)
- RPS27 (ribosomal protein S27)
- TTLL12 (tubulin tyrosine ligase like 12)
- VARS1 (valyl-tRNA synthetase 1)
- ZPR1 (ZPR1 zinc finger)
